GO term: mitochondrial endopeptidase Clp complex
Species: Bos taurus
Database: Gene Ontology annotations
Description: A Clp endopeptidase complex located in the mitochondrion.
Identifier: GO:0009841
Parent terms: is a endopeptidase Clp complex; is a mitochondrial protein-containing complex; part of mitochondrial matrix
Aspect: cellular component
Evidence codes: IEA electronic annotation

Genes annotated directly (1):
- CLPX (caseinolytic mitochondrial matrix peptidase chaperone subunit X): part of, IEA
